# GO0000042 protein targeting to golgi

Organism: Mus musculus
Source: miEAA, miRWalk GO mature

microRNAs (6):
mmu-miR-223-3p, mmu-miR-324-3p, mmu-miR-7b-5p, mmu-miR-362-5p, mmu-miR-340-5p, mmu-miR-181a-5p
